Set: bach2
Organism: Homo sapiens
Source: Harmonizome dataset GeneRIF Biological Term Annotations
Set type: biological term
Association: gene-biological term associations from literature-supported statements describing functions of genes
Measurement: association by literature curation
BTB and CNC homology 1, basic leucine zipper transcription factor 2.  (NCBI Entrez Gene Database, 60468)

Genes (17):
- BCL6 (BCL6 transcription repressor)
- HDAC4 (histone deacetylase 4)
- PTGER4 (prostaglandin E receptor 4)
- MRTFB (myocardin related transcription factor B)
- TP53 (tumor protein p53)
- ZFP36L1 (ZFP36 like 1 zinc finger CCCH-type)
- NCOR2 (nuclear receptor corepressor 2)
- AICDA (activation induced cytidine deaminase)
- BCR (BCR activator of RhoGEF and GTPase)
- BCL2 (BCL2 apoptosis regulator)
- BACH2 (BACH transcriptional regulator 2)
- HMOX1 (heme oxygenase 1)
- IL2 (interleukin 2)
- PML (PML nuclear body scaffold)
- PTPN2 (protein tyrosine phosphatase non-receptor type 2)
- PRDM1 (PR/SET domain 1)
- RAD51B (RAD51 paralog B)
